Organism: Homo sapiens
Source: Harmonizome dataset TargetScan Predicted Conserved microRNA Targets
Set type: microRNA
Association: target gene-microRNA associations predicted using conserved miRNA seed sequences
Measurement: association by computational motif search

Genes (1210):
TRAPPC14, BTG3, PTHLH, EPHA4, DORIP1, FJX1, DDHD1, PKD2, ZNFX1, FZD3, SEMA7A, PTPN4, PGM2L1, UEVLD, MASTL, SSH2, CENPQ, ATG16L1, KIF23, SGTB, CEP97, CRY2, HAUS8, DENND5B, TAOK3,
CCL1, STRIP2, ANKRD29, EMSY, ZFYVE9, FGD4, GPR6, ISM2, E2F5, ZBTB18, PRRG1, RAB11FIP5, RSRP1, TRIP11, UNC80, LAMA3, HSPA8, ANO6, DUSP2, SEMA4B, PTPDC1, JPT1, NKIRAS1, RASL11B, ARL1,
MKNK2, FBXO48, RNF128, ZNF148, PFKP, SLAIN2, HBP1, FBXL5, CHRM2, PPP1R3B, EZH1, DERL2, PBX3, VSX1, ZFYVE26, CD69, TGFBR2, NAGK, LYST, TRIM36, TP73, ENPP5, FRMD6, ZNF597, IRF9,
CAPRIN2, DDIAS, HSPA6, RGMB, PLEKHA3, NIN, NPLOC4, TRIM3, COX7A2L, ADGRD1, TNKS2, PDCD1LG2, TNFRSF21, URI1, FYCO1, ATL3, MFN2, FAM117B, BAMBI, NABP1, ST8SIA2, BTBD10, ETV1, ATP1A2, COQ2,
RPS6KA5, ARHGEF10, HECTD2, DOCK4, KMT2A, SLC46A3, PPP3R1, BNIP2, MIMS1, TAOK2, AHNAK, CDC37L1, SACS, GUCY1A1, XRN1, TRIP10, RASD1, RGMA, FAM13C, CEP120, ITGB8, SLC22A23, FAM219B, DRD1, OSM,
POLR3G, TMEM64, REST, TRAPPC10, VANGL1, ARHGAP26, RUFY2, ABHD5, ANKRD9, MED12L, EGLN3, GNB5, APCDD1, RHOC, MAP3K2, MINK1, TRPV6, CROT, SLC16A6, DSG4, GPR137C, PTGR3, SH2D5, LIMA1, TCF7L1,
SIK1, CCNG2, OXR1, PRR15, C2CD2, L3MBTL3, NUP35, ST6GALNAC3, MCL1, ZNF652, EFCAB14, CTSA, ANKRD52, PEX5L, AP2B1, NRIP3, ZFPM2, JAK1, EREG, PTPN3, PURB, MYCN, CALD1, SLC25A27, PLS1,
MOSMO, VASH2, MAP3K5, SSH1, VLDLR, ZFAND4, RASSF2, CMTR2, STC1, BRMS1L, SNX8, KMT2B, MARCHF8, NIBAN1, FGD5, STK17B, HLF, MBD2, ARHGAP1, ARID4B, ZNF25, SAMD12, FBXO21, F3, TRIM37,
SLC2A4, USP3, HOXB13, UBE2J1, PPP1R21, RSRC2, OSR1, SOS1, TMEM131L, ATAD2, HEG1, ZNF2, PKD1, KPNA2, GABPB1, USP31, SYTL4, HMBOX1, CDC23, KAT2B, MAP3K9, LHX6, ABCA1, FNDC3A, ZBTB33,
CRIPT, LRCH1, OSBPL5, TTC39C, ATXN7L1, USP28, CD274, SMOC2, SMOC1, TIMM17A, WDR37, ITFG1, CXCL14, GNPDA2, SRGAP1, ZBTB21, LRRC20, TAGAP, GNS, NTN4, ANKRD50, RRM2, SRSF12, DAB2, SLC29A2,
F2R, PTGDR, ZXDA, SLITRK2, BNIP3L, ZFYVE16, KIAA1191, NR2C1, SLC16A9, UCP3, QKI, WFS1, TSG101, PPARA, DEDD, SERP1, USP24, ZBTB9, FOXL2, UNK, ANKIB1, CNOT7, C2orf69, EXPH5, STYX,
RBL1, CC2D1A, HPS5, ZC3H7B, IGSF10, AEN, EGR2, P2RX4, FIBIN, DNAJC16, MAT2B, ULK1, TXNIP, GAB1, FRZB, SLC40A1, ZNF532, TMX3, EGLN1, TOPORS, NRSN1, NR4A2, ITPRIPL2, MMP24, U2SURP,
B3GALT2, ZNF236, LRRC55, TMEM100, ZNF800, BAHD1, SLC33A1, CFL2, GOSR1, TANC1, KLF11, TRIM66, PAK5, ARID4A, PRR16, ARHGAP12, ST6GALNAC6, PAPOLB, OTUD1, GMCL1, NRP2, CDCA7, ADAM9, SYNE1, DYNC1LI2,
KPNA3, PDGFRA, TWF1, AMER2, SAR1B, SUCO, RETREG2, DPYSL2, SINHCAF, CXCL8, MIDN, CDC40, RAP2C, ASF1A, MAPRE3, RRAGD, MEX3D, MORF4L1, SOCS6, BMPR2, PAPOLA, C9orf40, CPEB3, DLGAP1, SSX2IP,
NCOA3, TGFB1I1, ARHGAP42, CAMTA1, MKRN1, PBK, TBC1D17, TBC1D15, LAPTM4A, LDLR, ZNF367, HS3ST5, PIP4K2A, RAPGEF4, SLITRK3, NPAS2, UBC, NCKAP5, CAMK2N2, NCEH1, CORO2B, HAS2, UBE2W, CNN1, HIF1A,
CASP2, ZDHHC1, ZDHHC8, PPP1R15B, CAPN15, MSMO1, TLCD3A, SORL1, SASH1, AFG1L, DIP2A, GRAMD1A, UBE2Q2, FCHO2, SMAD7, RSBN1, RORC, DDX5, NPAS3, LAMP5, KLHL22, IQSEC2, TET1, ORMDL3, FAT4,
CCDC71L, STK38, RNF6, TUSC2, ELK3, CANT1, IRAK4, POPDC1, SOX4, HECA, GOLGA1, GIGYF1, ZFP3, PAFAH2, CEP128, RBM20, EPHA5, TBC1D10C, SALL1, CNOT12, EFCAB5, TMCC1, PHC3, CYBB, WDFY3,
ZNF217, TAFA1, DNAJB6, FGF5, TSHZ3, MYO1D, PGBD5, ERC1, POLQ, KLHL28, PDE3B, RAB10, JRKL, NANOS1, PLAGL2, ARHGEF3, ARAP2, PKNOX1, ZNF280B, RBMS2, SLC41A1, UXS1, PLEKHA8, SLC17A7, THRA,
ZC3H12C, ENTPD4, STK11, NPAT, KIAA0513, ZHX2, KLHL20, IQSEC1, CENPO, NR4A3, INTS6, PIKFYVE, MFAP3L, NR2C2, KCNJ8, TIAM1, ZDHHC9, TMEM245, KIAA1671, TMEM25, RELL1, ATG2B, ERI1, METAP1, FRMD4B,
SRPK2, TPRG1L, TMEM168, GABBR1, CSNK1G1, SCD5, ANKRD13C, KIF26B, REEP3, GIT2, MAP3K8, LPGAT1, MTURN, RAPGEFL1, ZSCAN20, ARHGEF18, ORAI1, SQSTM1, SNX9, RACGAP1, HABP4, CSGALNACT1, BCL11B, FAM13A, NBL1,
MICOS10-NBL1, MAP3K12, BCL6B, FBXO39, ACBD5, NEURL1B, MMP2, AKTIP, GALNT10, NEDD4L, ARHGEF28, FNDC3B, STK33, CHD5, TMEM123, CIT, SIKE1, DCUN1D3, LMO3, NBEA, FOXQ1, DMTF1, BICD2, ST3GAL1, KIF5A,
UBXN2A, NDEL1, SRCIN1, TMUB2, LDLRAD3, TRIM8, PFN2, PPP6C, SLC45A4, MAPK1, FOXJ2, RAB22A, ERICH3, RPA2, EIF5A2, TIMP2, TP53INP1, UBASH3A, RPS6KA6, CRCT1, NOL4, ATG14, CASP7, RAB12, ISM1,
COL4A1, MECP2, KLF10, FBXW11, ZNF512B, STAT3, DENND10, KLF3, SAMTOR, RND3, FAM199X, DPYSL5, CEP57, QTMAN, MCC, PKN2, PLSCR4, SLC39A6, GBF1, MAPRE1, PLEKHG1, RUNDC1, NHLRC3, YTHDF3, SOCS7,
TBC1D9, DUSP8, NHSL3, EPHA7, SLC4A4, INO80, TMBIM6, FASTK, FBXO31, PITPNA, PIP4K2C, IPO7, LIMK1, MYNN, SNX16, MAP3K1, TMEM167A, FGF4, FOXJ3, EIF4G2, ARHGEF7, MICAL3, SNX21, FURIN, PHTF2,
BHLHE41, USP6, BTBD7, UNKL, PAM, RAB5B, PSD, RASGEF1A, RASL12, SOBP, CHD9, AGFG2, ELK4, TNFSF11, NCOR1, DCBLD2, TNRC6B, CCSER2, ELAVL2, TXLNA, PGP, HMGB3, LHX8, SCN1A, PTPN21,
POU6F1, TMEM50B, UBE3C, SMAD5, NEUROG1, LYSMD3, PAFAH1B2, CHAF1A, LRIG1, PPP6R2, TET3, CYBRD1, SUMF1, IKZF4, RNF2, TMEM127, CRK, RPS6KA2, USP53, TNFAIP1, LASP1, ERBB3, TSPAN9, KRT81, EPB41L5,
PXYLP1, MAPK9, DCAF8, ZNF362, NEK9, WDFY2, GPD2, RAPH1, RPS6KA1, TACC1, CRIM1, KMT2C, ZBTB44, FOXA1, TGOLN2, MYT1L, DPF3, TLE4, LRP1B, RABEP1, BBX, MCM3, PPP2R2A, RBL2, VPS13C,
ZBTB7A, FXR1, SYAP1, RIMS2, USP32, CEP170, FAM117A, ARL4C, RBM15B, FNBP1L, RNF38, CDKN1A, HYCC2, GCC2, GLIS3, LDLRAP1, SPOPL, ZBTB6, COL4A3, NTRK3, E2F1, PTPRD, CLIP4, TBL1X, FRMD4A,
PRR14L, YPEL4, FOXF1, DYNLT5, RIMKLA, SMAD6, ATXN1L, USP37, ARHGEF11, SCN2A, ZBTB4, SEPTIN2, SCAMP5, RAPGEF5, MAP7, PKIA, SLC11A1, EEA1, KCNMA1, APP, DNAJB9, SS18L1, ABCG4, HP1BP3, WEE1,
CUL3, S1PR1, B4GALT6, TBX3, ZNF70, OCRL, ICMT, UPF3A, AJUBA, ZBTB14, CDH24, ZFP91, SHOC2, ADRA1B, BICRAL, PPP6R3, SLC49A4, WAC, RETREG3, GID4, ANKRD12, FAM3C, TRPS1, PLCB1, ANKFY1,
AHRR, KLHL15, FAT2, LRP8, KIF3B, BECN1, FBXL3, TRIM44, SFMBT1, WASF3, SFXN5, MED17, RNF13, NKX3-2, PTEN, TOLLIP, RB1CC1, JAZF1, CCNT2, MPDZ, PANK3, MRTFB, IL25, UBQLN4, MAP3K11,
SLC24A2, PFKFB3, RHO, ZSCAN25, SLC39A9, SEMA5A, FAM131B, TVP23B, SRGAP3, DPP3, PLA2G6, KLHL12, RAPGEF2, CYP26B1, ARL4A, TBC1D20, EPHB4, NEUROG2, TBC1D8B, GPR137B, YOD1, CX3CL1, ZNF202, PHLPP2, CAPRIN1,
MARS1, SCAMP2, ACSL4, CNNM3, ITGA4, FAIM2, CHIC1, PHF1, DAPK2, SMURF1, SIRT7, TNRC6C, FGD1, GGCX, IRF1, PTP4A2, WIPF2, CCND2, BNC2, EIF4H, APBB2, SIPA1L3, RORA, UBASH3B, RGL1,
EHD3, TRIOBP, XRRA1, ZNF704, MYF5, DNAJC27, TP53INP2, PLEKHO2, NAA30, ELOA, OTUD3, CSRNP3, HOOK3, ZFTA, CERS6, ACTR1A, JCAD, ZNF385A, RBSN, TET2, FMNL3, MTMR2, MAP3K14, ILDR1, CMPK1,
SPTY2D1, UBFD1, CELSR2, CDC25A, ACAP2, ALDH1A3, BMP2, TSC22D2, YES1, JOSD1, PCBP2, FBXO41, AGO1, OGA, RYBP, RAB11FIP4, HCN4, FBXO28, FZD7, NHS, PTBP1, MAP3K3, VEGFA, ATG2A, PTGFRN,
MBD5, RUNX3, SLC36A1, DMRTA2, AMPD3, STX6, ATG7, SPART, CLUH, CACUL1, DENND6A, ZNF697, GABBR2, PANX2, TVP23C, MTMR3, RLIM, CRAMP1, KDM2A, CAMTA2, NBEAL1, ACVR1B, NHLH1, AKAP11, LITAF,
ADAR, SH3BP5, EEIG1, MAPK4, GXYLT1, MARCHF6, ZBTB43, RAD23B, ITCH, PREX1, ZBTB41, CLOCK, C3orf38, ALX4, FBXO10, PCDHAC2, PCDHAC1, BCL2L11, TAPT1, PCDHA10, PCDHA11, PCDHA12, PCDHA13, TADA2B, RB1,
SULF1, PAFAH1B1, TENM1, VCL, PRDM12, PARD6B, GMNC, PCDHA2, PCDHA3, PCDHA1, PCDHA6, PCDHA7, PCDHA4, PCDHA5, PCDHA8, PCDHA9, TAL1, CABLES1, CREBRF, CCDC25, SYNM, MSL1, PLEKHM1, SLC6A9, FAM168A,
MIER2, MGLL, CITED4, LRP4, RARB, EFNB2, MBTPS1, NKX2-2, CMTM4, SYNRG, M6PR, SESN2, AP3D1, VASP, SPRED1, PHAF1, FAF2, CIC, COL19A1, DENND11, MYLIP, LYPD6, FLT1, CNGB3, SKI,
CREB1, SMAD4, PLAG1, CRTC3, DNM2, PCMTD1, UBE2QL1, CCND1, HS2ST1, IPMK, ZFY, PPP2CA, HAPSTR1, SOWAHC, FGF12, PLXNA1, TNS1, AKT3, ADAMTS5, RBMS1, ADIPOR2, OSTM1, PHF6, SLC7A2, IRF2BP2,
MAST3, SP8, ZRANB1, PSEN1, CNOT6L, PDLIM5, SH3PXD2A, EFNB1, SIRPA, NUFIP2, FSTL4, TPPP, BCR, MTSS2, STXBP5, GAREM1, ZMYM2, YPEL1, YPEL2, ABL2, ANKRD33B, CCNJ, TNRC6A, A1CF, ARSJ,
NIBAN2, SYT7, SAMD8, SV2B, PEAK1, FZD4, KCNK10, ANKH, IL17RD, TRABD2B, SLC24A4, HMGA2, TCF4, DEF8, KLF12, POU2F1, NFAT5, UBR5, FEM1C, PRDM10, USP54, SLC9A2, PDK3, RUBCN, ITPKB,
PRDM2, TTC9, AFF1, SNTB2, MID1, SLC30A3, NAPEPLD, IP6K1, ATOH8, LCOR, TNFAIP3, KDM6B, PTPRO, DLC1, NAV2, PCYT1B, CYLD, MARCHF1, TENT5C, PHIP, UTP25, PIK3R1, RPS6KA3, UHMK1, PLCXD3,
MTF1, RPS6KA4, WNK1, CYB561D1, PRRG4, FOXK2, GLDN, GATAD2B, MYCL, PPP2R3A, ADAMTSL2, DOK6, USP46, SHANK2, ENTREP2, PPARGC1B, PTPRJ, DNAL1, ERO1B, ZNF618, EPB41, DYRK1A, SEMA4G, LIF, GPC6,
CREB5, MYO5B, ZBTB8A, APPL1, SLC1A2, CADM2, DIP2C, PRKACB, RNF4, RCOR1, PPM1A, MARK4, RASSF3, ZBTB47, TAOK1, AAK1, RUNX1, NFIB, VAV2, SCML2, KCNJ10, IL6ST, E2F2, C6orf120, TSHZ2,
DSTYK, GRHL2, MBNL3, SNRK, ATP2B2, CTDSPL2, DLGAP2, NACC2, MAPK1IP1L, ASH1L, REPS2, FHIP2A, GDA, CDK6, ZNF862, EGR3, AEBP2, BCL2L2, ST8SIA3, ZIC1, NSD2, WWC2, FRS2, AK4, MXD1,
SLC4A7, NEUROD2, PTGER3, SLC30A7, MLLT6, RAB11FIP1, ITPR2, WNK3, ABHD2, SETD7, PPARD, AFF2, TTPAL, LUZP1, SCRT2, SLC25A36, RAB8B, SLC5A3, USP13, AFF4, ATXN1, RAPGEF1, XIAP, PGAP1, AKAP13,
E2F3, SERTAD2, PDPR, MAP3K13, PRRX1, IGF2BP1, SPRY4, USF3, SLC48A1, MKLN1, AFG2A, MIER3, MCF2L, TANC2, CELF2, GDF11, C3orf70, ARHGAP35, SYNCRIP, VAPA, PURA, THRB, TMEM135, HDAC4, ATP11A,
WDR82, KIAA0232, CCDC50, KPNA4, TMTC1, ZMAT3, FAT3, XYLT1, SENP5, INO80D

Gene list: hsa-miR-20b
microRNA 20b. microRNAs (miRNAs) are short (20-24 nt) non-coding RNAs that are involved in post-transcriptional regulation of gene expression in multicellular organisms by affecting both the stability and translation of mRNAs. miRNAs are transcribed by RNA polymerase II as part of capped and polyadenylated primary transcripts (pri-miRNAs) that can be either protein-coding or non-coding. The primary transcript is cleaved by the Drosha ribonuclease III enzyme to produce an approximately 70-nt stem-loop precursor miRNA (pre-miRNA), which is further cleaved by the cytoplasmic Dicer ribonuclease to generate the mature miRNA and antisense miRNA star (miRNA*) products. The mature miRNA is incorporated into a RNA-induced silencing complex (RISC), which recognizes target mRNAs through imperfect base pairing with the miRNA and most commonly results in translational inhibition or destabilization of the target mRNA. The RefSeq represents the predicted microRNA stem-loop. [provided by RefSeq, Sep 2009] (NCBI Entrez Gene Database, 574032)
Link: http://www.targetscan.org/cgi-bin/targetscan/vert_70/targetscan.cgi?mirg=hsa-miR-20b
